Organism: Caenorhabditis elegans
Source: WormEnrichr library Anatomic Associations WormBase 2018
Set type: genes associated with an anatomical structure

Genes (15):
- cog-1 (Homeobox domain-containing protein)
- unc-9 (Innexin;Innexin unc-9)
- nas-11 (Zinc metalloproteinase nas-11)
- trak-1 (HAP1 N-terminal domain-containing protein)
- inx-9 (Innexin)
- ztf-16 (Zinc finger protein ztf-16)
- nas-31 (Zinc metalloproteinase nas-31)
- unc-71 (Disintegrin and metalloproteinase domain-containing protein unc-71)
- daf-14 (Smad-related protein daf-14)
- igcm-1 (B-cell receptor CD22-like)
- toh-1 (Zinc metalloproteinase nas-26)
- ced-7 (ABC transporter ced-7;ABC transporter domain-containing protein)
- unc-73 (CRAL-TRIO domain-containing protein;DH domain-containing protein;Rho guanine nucleotide exchange factor 26;Triple functional domain protein)
- inx-13 (Innexin)
- daf-6 (SSD domain-containing protein)

Gene list: PHshR(WBbt:0004114)
